# bethanechol

Organism: Homo sapiens
Source: Harmonizome dataset Guide to Pharmacology Chemical Ligands of Receptors
Set type: ligand (chemical)
Association: receptor-ligand (chemical) associations by expert curation
Measurement: association by literature curation

The carbamic acid ester of 2-methylcholine. A slowly hydrolysed muscarinic agonist with no nicotinic effects, it is used as its chloride salt to increase smooth muscle tone, as in the gastrointestinal tract following abdominal surgery, treatment of gastro-oesophageal reflux disease, and as an alternative to catheterisation in the treatment of non-obstructive urinary retention. (Chemical Entities of Biological Interest Ontology, CHEBI_3084)

Genes (4):
- CHRM1 (cholinergic receptor muscarinic 1)
- CHRM2 (cholinergic receptor muscarinic 2)
- CHRM3 (cholinergic receptor muscarinic 3)
- CHRM4 (cholinergic receptor muscarinic 4)

Link: http://www.guidetopharmacology.org/GRAC/LigandDisplayForward?ligandId=297
